Organism: Gallus gallus
Source: Gene Ontology annotations
Aspect: biological process
Evidence codes: IEA electronic annotation

Genes annotated directly (1):
- MAPK3 (mitogen-activated protein kinase 3): involved in, IEA

Further genes annotated to more specific terms (126):
- CFAP97D1 (CFAP97 domain containing 1)
- SEC23IP (SEC23 interacting protein)
- CEP57 (centrosomal protein 57)
- KMT2D (lysine methyltransferase 2D)
- A0A8V0XLS7
- FXR1 (FMR1 autosomal homolog 1)
- STRA8 (stimulated by retinoic acid 8)
- SLC9A8 (solute carrier family 9 member A8)
- PCK1 (phosphoenolpyruvate carboxykinase 1)
- CFAP43 (cilia and flagella associated protein 43)
- CFAP20 (cilia and flagella associated protein 20)
- CCDC42 (coiled-coil domain containing 42)
- RBP4 (retinol binding protein 4)
- CFAP54 (cilia and flagella associated protein 54)
- A0A8V0ZJ05
- PIWIL1 (piwi like RNA-mediated gene silencing 1)
- ADGB (androglobin)
- DNAH1 (dynein axonemal heavy chain 1)
- RHBDD1 (rhomboid domain containing 1)
- TSSK6L (testis specific serine kinase 6 like)
- REC114 (REC114 meiotic recombination protein)
- MOV10L1 (Mov10 RISC complex RNA helicase like 1)
- TGFB1 (transforming growth factor beta 1)
- ZPBP1 (zona pellucida binding protein 1)
- RNF8 (ring finger protein 8)
- SOX30 (SRY-box 30)
- NPPC (natriuretic peptide C)
- YTHDF2 (YTH domain family, member 2)
- MEI4 (meiotic double-stranded break formation protein 4)
- CEP131 (centrosomal protein 131)
- LOC425470 (zona pellucida-binding protein 2-like)
- MEIOC (meiosis specific with coiled-coil domain)
- DDX4 (DEAD-box helicase 4)
- P15340
- LOC121107539 (tudor and KH domain containing)
- YTHDC2 (YTH domain containing 2)
- NANOS3 (nanos C2HC-type zinc finger 3)
- BOLL (boule homolog, RNA binding protein)
- NPM2 (nucleophosmin/nucleoplasmin 2)
- PDCL2 (phosducin like 2)
- HORMAD1 (HORMA domain containing 1)
- NANOS1 (nanos C2HC-type zinc finger 1)
- DRC7 (dynein regulatory complex subunit 7)
- VPS54 (VPS54 subunit of GARP complex)
- DNAH3 (dynein axonemal heavy chain 3)
- TSSK3 (testis specific serine kinase 3)
- RFX2 (regulatory factor X2)
- SYCP3 (synaptonemal complex protein 3)
- CFAP65 (cilia and flagella associated protein 65)
- TSSK6 (testis specific serine kinase 6)
- TTC12 (tetratricopeptide repeat domain 12)
- VPS13B (vacuolar protein sorting 13 homolog B)
- ZDBF2 (zinc finger DBF-type containing 2)
- DCAF13 (DDB1 and CUL4 associated factor 13)
- RBM46 (RNA binding motif protein 46)
- A0A3Q2UBU5
- RARA (retinoic acid receptor alpha)
- NME5 (NME/NM23 family member 5)
- ABHD2 (abhydrolase domain containing 2)
- A0A8V1ADX9
- ZAR1 (zygote arrest 1)
- PLN (phospholamban)
- MOS (v-mos Moloney murine sarcoma viral oncogene homolog)
- ZAR1L (zygote arrest 1-like)
- PYGO1 (pygopus family PHD finger 1)
- CFAP58 (cilia and flagella associated protein 58)
- TTLL5 (tubulin tyrosine ligase like 5)
- ATVR1 (serine/threonine-protein kinase receptor)
- RSPH1 (radial spoke head 1 homolog)
- STAU2 (staufen double-stranded RNA binding protein 2)
- DSP (desmoplakin)
- WASHC5 (WASH complex subunit 5)
- DNALI1 (dynein axonemal light intermediate chain 1)
- NPR2 (natriuretic peptide receptor 2)
- FZD4 (frizzled class receptor 4)
- DZIP1 (DAZ interacting zinc finger protein 1)
- CFAP44 (cilia and flagella associated protein 44)
- PRMT7 (protein arginine methyltransferase 7)
- SPACA1 (sperm acrosome associated 1)
- CD9 (CD9 molecule)
- CHD5 (chromodomain helicase DNA binding protein 5)
- SPAG17 (sperm associated antigen 17)
- MEIG1 (meiosis/spermiogenesis associated 1)
- A0A8V0ZSA4
- CDYL (chromodomain Y-like)
- SPAM1 (sperm adhesion molecule 1)
- A0A8V0X2W5
- CFTR (cystic fibrosis transmembrane conductance regulator)
- AGFG1 (ArfGAP with FG repeats 1)
- ZPBP2 (zona pellucida binding protein 2)
- IQCG (IQ motif containing G)
- ZP3 (zona pellucida sperm-binding protein 3)
- GABRB3 (gamma-aminobutyric acid type A receptor beta3 subunit)
- NAIF1 (nuclear apoptosis inducing factor 1)
- TRIP13 (thyroid hormone receptor interactor 13)
- SPEF2 (sperm flagellar 2)
- PLD6 (phospholipase D family member 6)
- TPGS1 (tubulin polyglutamylase complex subunit 1)
- TDRKH (tudor and KH domain containing)
- CTCF (CCCTC-binding factor)
- SLC26A3 (solute carrier family 26 member 3)
- DNAH12 (dynein, axonemal, heavy chain 12)
- ACRBP (acrosin binding protein)
- ZP3L2 (zona pellucida sperm-binding protein 3-like)
- ADGRG2 (adhesion G protein-coupled receptor G2)
- PCK2 (phosphoenolpyruvate carboxykinase 2, mitochondrial)
- TDRD7 (tudor domain containing 7)
- MNS1 (meiosis specific nuclear structural 1)
- LRRC46 (leucine rich repeat containing 46)
- LOC107054772 (sperm acrosome membrane-associated protein 6-like)
- TTR (transthyretin)
- INHBA (inhibin beta A subunit)
- CCDC146 (coiled-coil domain containing 146)
- TTLL1 (tubulin tyrosine ligase like 1)
- STAU1 (staufen double-stranded RNA binding protein 1)
- GMCL1 (germ cell-less, spermatogenesis associated 1)
- RAB24 (RAB24, member RAS oncogene family)
- ARMC2 (armadillo repeat containing 2)
- CFAP61 (cilia and flagella associated protein 61)
- TDRD1 (tudor domain containing 1)
- CFAP206 (cilia and flagella associated protein 206)
- SPATA16 (spermatogenesis associated 16)
- C1HXORF59 (chromosome 1 open reading frame, human CXORF59)
- ZMYND12 (zinc finger MYND-type containing 12)
- TDRD5 (tudor domain containing 5)
- IFT81 (intraflagellar transport 81)

GO term: cellular process involved in reproduction in multicellular organism
A process, occurring at the cellular level, that is involved in the reproductive function of a multicellular organism.
Identifier: GO:0022412
Synonyms: reproductive cellular process in multicellular organism
Parent terms: is a cellular process; is a multicellular organismal reproductive process
Child terms with annotated genes: acrosome assembly (15); germ cell development (117); fusion of sperm to egg plasma membrane involved in single fertilization (4); egg coat formation (3); progesterone secretion (3); sperm capacitation (5); spermatid differentiation (76)
